Organism: Homo sapiens
Source: miEAA, NPInter mature

microRNAs (3):
- hsa-miR-615-3p
- hsa-miR-425-5p
- hsa-miR-505-3p

microRNA set: THOP1
